Organism: Mus musculus
Source: MSigDB 2026.2.Mm, Mammalian Phenotype Ontology

Members (5):
H13, Morc2a, Actn4, Adamts3, Nsun2

Gene set: MP_PERSISTENT_DORSAL_OPHTHALMIC_ARTERY
the artery originates from the cavernous segment of the internal carotid artery and enters the orbit via the superior orbital fissure
Exact source: MP:0013992
